# decreased protein localization to cell surface

Organism: Schizosaccharomyces pombe
Source: PomBase single-locus phenotype annotations

A cell phenotype observed in the vegetative growth phase of the life cycle in which the localization of a protein to the cell surface is decreased. The cell surface refers to the external part of the cell wall and/or plasma membrane.

Genes whose perturbation gives this phenotype (1):
- apm1 (AP-1 complex subunit mu): apm1delta (deletion, microscopy) PMID:22848669

Further genes annotated to more specific terms (1):
its8

Identifier: FYPO:0008258
Parent terms: is a abnormal protein localization to cell surface
Child terms with annotated genes: decreased protein localization to cell surface, protein mislocalized to endoplasmic reticulum (1)
